autosomal dominant intellectual developmental disorder 67
Homo sapiens, Rat Genome Database disease ontology annotations

An autosomal dominant intellectual developmental disorder characterized by global developmental delay with variably impaired intellectual development apparent from infancy or early childhood that has material basis in heterozygous mutation in the GRIA1 gene on chromosome 5q33.

Identifier: DOID:0061040
Synonyms: autosomal dominant mental retardation 67; MRD67
Parent terms: is a autosomal dominant intellectual developmental disorder
Evidence codes: IAGP association of genotype and phenotype

Genes annotated directly (1):
- GRIA1 (glutamate ionotropic receptor AMPA type subunit 1): IAGP from ClinVar; IAGP from OMIM; IAGP from ClinVar PMID:23033978; 1 more
